Organism: Mus musculus
Source: miEAA, miRWalk GO mature

microRNAs (6):
mmu-miR-541-5p, mmu-miR-24-3p, mmu-miR-425-5p, mmu-miR-181a-5p, mmu-miR-34b-5p, mmu-miR-124-3p

microRNA set: GO0004629 phospholipase c activity
